Organism: Homo sapiens
Source: Enrichr library Rummagene signatures
Set type: gene sets mined from supplementary tables of open-access papers
Resource: https://rummagene.com/

Labelled down (188):
CREB3L1, CYBA, DLG3, EGFR, EHD4, EIF2AK3, EPHA1, EPHB4, EPN3, ERBB3, ESRP2, EXOSC5, EZH2, FA2H, FOSL2, FOXC1, FZD5, GALNT7, GDF15, GFUS, GJB1, GPC1, GPRC5A, GPRC5C, GPT,
GSTA1, GSTA2, GSTA3, GSTA5, GULP1, GYS1, H1-0, H6PD, HAMP, HES6, HMGA1, IDE, IL15RA, IL17RE, IQGAP2, IRF5, ITGA6, ITGB6, ITPKA, JUN, KCNQ1, KLF4, KLF6, LAMP3, LGR4,
LMO4, LNX2, LRRK1, LYN, MARVELD3, MERTK, MET, MGAT5, MGLL, MICA, MICALL1, MICB, MKNK1, MLEC, MMP14, MPST, MPV17L, MSRA, MTR, MYBBP1A, MYO1C, NEDD4, NEDD4L, NET1, NFATC1,
NFKB2, NHSL3, NME1-NME2, NME2, NME2P1, NR5A2, NRG4, OASL, OCLN, ODAM, ONECUT1, OSBPL3, OSMR, OTC, OVOL1, PACS1, PBLD, PHYHD1, PIEZO1, PIP5K1B, PLA2G1B, PLBD1, PMEL, POLD4, POLR2H,
POU2AF1, PPARD, PPM1J, PROX1, PRR15, PSTPIP2, PTPN14, RAB11FIP4, RAB27B, RAF1, RBPJ, REEP6, RELB, RETSAT, RHOD, RHOU, RIMS3, RIPK3, RNF144B, RRAD, RTN4R, SAV1, SECTM1, SEL1L3, SERPINB1,
SGK1, SHANK2, SIPA1, SKA3, SLC16A7, SLC19A1, SLC22A23, SLC25A15, SLC25A37, SLC26A9, SLC41A1, SLC9A1, SMAD1, SMAD6, SMAGP, SMO, SMPDL3B, SNX33, SP100, SP110, SPRY1, SPTBN5, SRPK1, TBC1D16, TC2N,
TCEA3, TCF3, TCIRG1, TGIF2, TJP1, TK1, TLR3, TM4SF1, TMEM97, TMPRSS2, TNFRSF10A, TNFRSF10B, TNFRSF10C, TNFRSF10D, TNNI2, TP53I11, TPBG, TPD52L1, TPST2, TRAF7, TRIM31, TRPM4, TSKU, TST, TTC7A,
UBD, UBE2U, UGT1A6, USP54, VTN, VWA2, WDR77, WWC1, YAP1, YDJC, ZFP36L1, ZNF710, ZYX

Set: PMC6547541-13059 2019 1713 MOESM2 ESM.xlsx-Eig DN-Unnamed 29
Study: PMC6547541
